Organism: Rattus norvegicus
Source: Rat Genome Database disease ontology annotations
Evidence codes: ISO sequence orthology

Genes annotated directly (2):
- Slc46a1 (solute carrier family 46 member 1): ISO from CTD PMID:17129779
- Slc5a1 (solute carrier family 5 member 1): ISO PMID:2008213

Further genes annotated to more specific terms (155):
Il1b, Ctla4, Pon1, Mtr, Ifi27, Slc2a10, Gbp5, Stx3, Mmadhc, Bach2, Icoslg, Vnn1, RT1-Db1, Lmbrd1, Abcc6, Naa10, Lcn2, Dgat1, Cxcl6, Ngf, Sar1b, Atp1a1, Pitpna, Tnf, Scnn1g,
Cd80, Tsen54, Slc6a14, Tnfrsf9, Agt, Per3, Zmiz1, Atp1a2, Pon3, G6pd, Gria1, Des, Grin2a, Timp1, Cbs, Mmp12, Neurog3, Il23r, Pkhd1, Piwil2, Fcgr3a, Eng, F10, Tgm2, Prdx1,
Setbp1, Nppb, Tff1, Cd36, Cth, Bche, Cxcl3, Csnk2a1, Mmp3, Upb1, RT1-Bb, Lepr, Champ1, Mast3, Scn2a, Themis, Cubn, Ccr4, Mthfr, Ubd, Slc10a2, S100a9, Grin2b, Tfrc, RT1-Ba,
Ednrb, Mcm6, Csnk2b, Cd163, Aire, Cdc42, Ace, Hcfc1, Runx3, Apoe, Cxcl1, Il6, Ets1, Tbce, Snrnp200, Il15, Mtrr, Ccl2, Ednra, Pycard, Gnmt, Clmp, Myo5b, Lep, Apoc3,
Cblif, Amn, Lct, F12, Icos, Asxl3, Capn8, Pten, Rac1, Lrat, Asah2, Cxcl11, Ahcy, Gpx1, Icam1, Polg, Dyrk1a, Dcdc2a, Pck1, Gfap, Ifng, RT1-Hb-ps1, Krtap10-1, Il10, Mmachc,
Cftr, Ece1, Ugt1a5, Insr, Abcd4, Cxcl10, Tnfrsf14, Slc51b, Mbd5, Thap11, Il21, Lpl, F2, Adnp, H3f3b, Pycr1, Cd14, Soat2, F8, Fbn1, Casp1, Nalcn, Deaf1, Apob, Mmp9,
Cxcl9, Lrba, Epcam, Sod2, Myo9b

Disease: Malabsorption Syndromes
General term for a group of MALNUTRITION syndromes caused by failure of normal INTESTINAL ABSORPTION of nutrients.
Identifier: DOID:9002984
Synonyms: Malabsorption Syndrome
Parent terms: is a disease of metabolism; is a syndrome; is a intestinal disease
Child terms with annotated genes: chylomicron retention disease (3); microvillus inclusion disease (3); congenital diarrhea 5 with tufting enteropathy (2); congenital malabsorptive diarrhea 4 (1); glucose-galactose malabsorption (1); hereditary folate malabsorption (1); lactose intolerance (14); short bowel syndrome (4); celiac disease (69); Whipple disease (1); Steatorrhea (4); Microvillus Inclusion Disease 2 (1); Imerslund-Grasbeck Syndrome (3); hyperhomocysteinemia (57)
